Pathway: Lectin-Induced Complement Pathway
Species: Mus musculus
Database: SMPDB, Enrichment Map gene sets
Identifier: SMP0063898
Note: members projected from human orthologs

Genes (9):
Hc, C3, C4a, C2, C9, Mbl2, C8a, Masp2, C6
